Organism: Mus musculus
Source: Enrichr library MGI Mammalian Phenotype Level 4 2024
Set type: genes associated with a phenotype
Resource: http://www.informatics.jax.org/

Genes (89):
- Nkx2-5 (NK2 homeobox 5)
- Slc6a4 (solute carrier family 6 (neurotransmitter transporter, serotonin), member 4)
- Odad2 (outer dynein arm docking complex subunit 2)
- Adam19 (ADAM metallopeptidase domain 19)
- Zfpm2 (zinc finger protein, multitype 2)
- Rxra (retinoid X receptor alpha)
- Pnpla2 (patatin-like phospholipase domain containing 2)
- Nos2 (nitric oxide synthase 2, inducible)
- Sptbn1 (spectrin beta, non-erythrocytic 1)
- Clu (clusterin)
- Il6 (interleukin 6)
- Sh3pxd2b (SH3 and PX domains 2B)
- Foxh1 (forkhead box H1)
- Cxadr (coxsackie virus and adenovirus receptor)
- Nprl3 (nitrogen permease regulator-like 3)
- Igf2 (insulin-like growth factor 2)
- Htr2b (5-hydroxytryptamine (serotonin) receptor 2B)
- Rangrf (RAN guanine nucleotide release factor)
- Hand2 (heart and neural crest derivatives expressed 2)
- Mmachc (methylmalonic aciduria cblC type, with homocystinuria)
- Cdk13 (cyclin dependent kinase 13)
- Hif1a (hypoxia inducible factor 1, alpha subunit)
- Gata4 (GATA binding protein 4)
- Scn8a (sodium channel, voltage-gated, type VIII, alpha)
- Mrtfb (myocardin related transcription factor B)
- Fgfr2 (fibroblast growth factor receptor 2)
- Naca (nascent polypeptide-associated complex alpha polypeptide)
- Plod2 (procollagen lysine, 2-oxoglutarate 5-dioxygenase 2)
- Kidins220 (kinase D-interacting substrate 220)
- Ttn (titin)
- Hey2 (hairy/enhancer-of-split related with YRPW motif 2)
- Myh6 (myosin, heavy polypeptide 6, cardiac muscle, alpha)
- Anks6 (ankyrin repeat and sterile alpha motif domain containing 6)
- Ednra (endothelin receptor type A)
- Tmem94 (transmembrane protein 94)
- Chd4 (chromodomain helicase DNA binding protein 4)
- Mir145a (microRNA 145a)
- Cited2 (Cbp/p300-interacting transactivator, with Glu/Asp-rich carboxy-terminal domain, 2)
- Ntf3 (neurotrophin 3)
- Thbs1 (thrombospondin 1)
- Ptcd2 (pentatricopeptide repeat domain 2)
- Abl1 (Abl proto-oncogene 1, non-receptor tyrosine kinase)
- Nrg1 (neuregulin 1)
- Il6st (interleukin 6 signal transducer)
- Csrp3 (cysteine and glycine-rich protein 3)
- Dsg2 (desmoglein 2)
- Ywhae (tyrosine 3-monooxygenase/tryptophan 5-monooxygenase activation protein, epsilon polypeptide)
- Grhl2 (grainyhead like transcription factor 2)
- Por (cytochrome p450 oxidoreductase)
- Daam1 (dishevelled associated activator of morphogenesis 1)
- Rtel1 (regulator of telomere elongation helicase 1)
- Tead1 (TEA domain family member 1)
- Ighmbp2 (immunoglobulin mu DNA binding protein 2)
- Rps6ka2 (ribosomal protein S6 kinase A2)
- Ovol2 (ovo like zinc finger 2)
- Egln1 (egl-9 family hypoxia-inducible factor 1)
- Crk (Crk proto-oncogene, adaptor protein)
- Ly6e (lymphocyte antigen 6 family member E)
- Ywhaq (tyrosine 3-monooxygenase/tryptophan 5-monooxygenase activation protein theta)
- Smad7 (SMAD family member 7)
- Myh10 (myosin, heavy polypeptide 10, non-muscle)
- Ift140 (intraflagellar transport 140)
- Nppb (natriuretic peptide type B)
- Gbe1 (1,4-alpha-glucan branching enzyme 1)
- Chchd10 (coiled-coil-helix-coiled-coil-helix domain containing 10)
- Idua (iduronidase, alpha-L)
- Plin5 (perilipin 5)
- Efnb2 (ephrin B2)
- Jmjd6 (jumonji domain containing 6)
- Rb1cc1 (RB1-inducible coiled-coil 1)
- Itgb8 (integrin beta 8)
- Prdm16 (PR domain containing 16)
- Ssr1 (signal sequence receptor, alpha)
- Greb1l (growth regulation by estrogen in breast cancer-like)
- Lmod2 (leiomodin 2 (cardiac))
- Zic2 (zinc finger protein of the cerebellum 2)
- Sgcg (sarcoglycan, gamma (dystrophin-associated glycoprotein))
- Ncoa6 (nuclear receptor coactivator 6)
- Fgf16 (fibroblast growth factor 16)
- Casp8 (caspase 8)
- Dll4 (delta like canonical Notch ligand 4)
- Gys1 (glycogen synthase 1, muscle)
- Tsc2 (TSC complex subunit 2)
- Gja1 (gap junction protein, alpha 1)
- Tlr2 (toll-like receptor 2)
- Pik3cg (phosphatidylinositol-4,5-bisphosphate 3-kinase catalytic subunit gamma)
- Sos1 (SOS Ras/Rac guanine nucleotide exchange factor 1)
- Scn5a (sodium channel, voltage-gated, type V, alpha)
- Rap1gds1 (RAP1, GTP-GDP dissociation stimulator 1)

Gene list: Abnormal Heart Ventricle Morphology MP:0005294
